Other symptoms of respiratory system
Homo sapiens, Enrichr library PheWeb 2019

Set type: genes mapped to variants associated with a trait
Resource: http://pheweb.sph.umich.edu/

Genes (33):
RAB6C, KLB, EGFR, HTR1F, CAMK1G, ANKRD49, SCCPDH, TNIK, IZUMO1R, DUSP16, HLA-DRB1, MTMR7, MRE11, TFAP2C, ACVR1C, PTCHD4, ADAMTS17, MAPK4, GRIA4, TRAV39, RP4-576H24.4, SIRPB1, BCL2L14, SNX29, FUT9,
TRAV38-2DV8, TMEM178B, CARD18, SMIM30, SNRPN, GPRASP3, RAB40AL, POU1F1
